# negative regulation of secretion by cell (GO:1903531)

Organism: Drosophila melanogaster
Source: FlyEnrichr library GO Biological Process GeneRIF
Set type: genes linked to the term through PubMed papers that mention both

Genes (13):
- Cbl (Cbl proto-oncogene)
- CecA1 (Cecropin A1)
- CenG1A (Centaurin gamma 1A)
- Dad (Daughters against dpp)
- dpp (decapentaplegic)
- Frq1 (Frequenin 1)
- Frq2 (Frequenin 2)
- fz (frizzled)
- rho (rhomboid)
- scw (screw)
- Tis11 (Tis11 zinc finger protein)
- Ubx (Ultrabithorax)
- yki (yorkie)
